gt (giant)
Drosophila melanogaster, GTRD 18.06

Method: at least one ChIP-seq meta-cluster of the factor in the promoter, -1000 to +100 bp from the transcription start site

Bound genes (862):
AQP sas comm2 lncRNA:CR44222 slam velo DptB Blimp-1 snoRNA:Me28S-G3081a pyd Kank ND-MNLL Fas3 yellow-e3 pds5 Nrx-1 Plp RpLP0-like Abca3 Cpr35B veil Pif1B lncRNA:CR45900 CG2889 lncRNA:CR44762
Sfxn1-3 hth shot Pepck2 opa Ank ATPsynbeta Acsl insv Obp51a wg tefu snRNP-U1-C zen Rgl scat CG32369 lncRNA:CR42794 Lk6 sprt E(spl)m5-HLH CG32982 spn-F DCP2 bou
Socs36E CG7707 hbn gro aos CG6244 ovo btl stck CG18265 Egfrap CG12402 asRNA:CR43957 lncRNA:CR44553 lncRNA:bxd uif Nup98-96 CG12730 Der-1 CG9399 ssp3 Pfdn6 tsg CG30015 sim
PpN58A Doa zfh2 scyl CG43725 Hrb27C lncRNA:CR44993 CG5535 Rab32 su(f) CG33203 Mrm2 CG13217 mir-954 CG31211 lncRNA:CR43887 mir-4955 mRpL2 sm CG4702 Cmpk CG9921 ogre sta tRNA:Tyr-GTA-1-5
EcR ems CG15394 CG2017 snoRNA:Psi18S-301 Pdk1 lncRNA:CR43928 side-V lilli lncRNA:CR44276 CG13716 CG34231 chinmo ebd1 CG13711 Skp2 Kap-alpha1 Xrp1 CG33946 Ac78C chk Or22a lncRNA:CR45388 Elba2 shn
oc asRNA:CR46055 jigr1 CG1958 Vha55 asRNA:CR45257 eIF3f2 bin3 scw E2f1 Kah mir-4949 CG30394 beat-IIb Svil lncRNA:CR45295 Tailor lncRNA:CR46200 lncRNA:CR45973 dom CG12702 asRNA:CR45366 lncRNA:CR43654 Tom ebd2
CG31229 PIG-C CG4743 wnd CG17141 lncRNA:CR44528 Hsc70-4 CG34214 PAN3 CG13427 asRNA:CR45611 l(1)sc rdx CG3436 lncRNA:CR43241 CG3386 mir-9385 asRNA:CR44367 Mic26-27 sick BobA Pka-R1 snsl eIF4A Gad1
lncRNA:CR44082 Sin3A lncRNA:CR44719 Bsg CR43217 ASPP wake vri CtBP lncRNA:CR43130 kay CG12986 ranshi CG6329 Nrt 14-3-3zeta Pex1 lncRNA:CR44220 CG12911 Egfr CG11362 CycE CG16852 Cyp1 lncRNA:CR30055
asRNA:CR43629 CG42637 tRNA:Ser-CGA-1-4 lov snoRNA:M exex lncRNA:CR46056 Sry-alpha gammaTub23C PolE1 Moe bol BckdhA lncRNA:CR44764 Gmap snoRNA:Me28S-G2017 CG15564 HUWE1 CG32428 CG42748 nocte Uhg1 Drat CG15429 lncRNA:CR43949
phtm lncRNA:CR43706 lncRNA:CR43874 Ptp99A CG1750 pnr lncRNA:CR45294 CG32813 lncRNA:CR43918 lncRNA:CR44619 FBgn0265434 soti disp CG8960 tRNA:Gln-CTG-2-5 Usp5 CG30120 Syx1A Nubp2 mEFTu1 dac CG12182 Cyt-c-p CG15892 CG13921
Ref2 COX4 ND-B14.7 Ect3 Cyp317a1 p120ctn CG9386 lncRNA:CR44149 Tango5 VepD anox GAPcenA asRNA:CR45623 CG9003 sea CG33262 B4 lncRNA:CR45480 Rph mRpS11 Smyd4-1 Atx-1 His3.3B CG4199 mirr
CG30089 tRNA:Tyr-GTA-1-4 drn E(spl)mdelta-HLH CG15891 Alh NetA lncRNA:CR44893 Flo2 lncRNA:iab8 mnd asRNA:CR46093 CG3548 Hph Hn Abcd3 lncRNA:CR45915 Smg5 ci pnut Z600 sky Asciz CG7182 bun
Smr tRNA:Ala-AGC-2-11 Usp2 prg CG13896 drl lncRNA:CR45526 BtbVII FBgn0001981 CG46315 D2hgdh CG17883 wb CG4627 wech CG33293 Pdk CG31522 CG2162 E(spl)m7-HLH CG3894 shd CG16717 CG12123 Gyc76C
lncRNA:CR45153 CG5916 CG10939 lncRNA:CR45157 Act5C BNIP3 Ctr9 lncRNA:CR44718 lncRNA:CR45266 larp IFT46 pdm2 ind btd lncRNA:CR31840 CG2059 lncRNA:CR43651 Art2 CG2698 Sema2a CG15740 sgg alpha-Man-Ib SNCF drm
Jupiter Pus10 gdl lncRNA:CR44683 Cchl CG34228 siz CG4565 sdt CG13024 Nost lncRNA:CR44885 lbe CG1324 CG14339 stet klg tkv CG12910 Kdm4B SLIRP1 Lamtor2 lncRNA:CR46003 CG13653 EndoG
dpn VhaM9.7-b hid lncRNA:CR46257 Mcm10 NdufV3 Cpr Rrp1 Not1 heph lncRNA:CR44531 lncRNA:CR45595 Dph1 COX7AL2 Cad87A asRNA:CR44351 FoxK amn NK7.1 CG14478 CG30289 CG11076 lncRNA:CR44317 FBgn0036999 slp1
lola hydra tld CoRest cas orion Letm1 cnn asRNA:CR44165 CG15027 tRNA:Ala-TGC-1-1 CheA84a CG11200 HmgD Gp150 CG3815 CG15480 Nin Dfd mfas Naxe spi Dp CG15484 Pdp1
pdm3 tRNA:Leu-AAG-1-3 MFS14 lncRNA:CR43940 Snx3 tRNA:Val-AAC-2-1 foxo lncRNA:CR44886 Mabi Nup205 Notum CG17078 CG2211 p115 Nt5c px mas CG16813 CG43131 Rac2 Nt5a CG8281 mbc CG31301 CG13712
CG7120 mgl tRNA:Phe-GAA-1-7 RhoGEF3 ced-6 asRNA:CR43460 lncRNA:CR43751 Ir60b myo tRNA:Leu-AAG-1-2 sno CG14506 Ir68a AttD lncRNA:CR44353 Myt1 CG3061 mir-2c cnc COX7C bard CG14710 Ama fz4 HINT1
CREG CG43116 chico nw Tctp CG46280 lncRNA:CR45906 l(2)05714 CG8929 waw Neu2 Nmda1 CG9168 gish CG6424 CG9331 sbb vsg porin ey RpS30 CG14325 fand Rlb1 CG45089
Fbxl7 bnk ato trol CycK lncRNA:CR45037 Fer2LCH CG12708 wmd lncRNA:CR46014 zfh1 Klp59C lin-28 CG15710 lncRNA:CR44763 gprs PNPase CG7691 CG44038 fry mRpL34 Pburs Alk CG33695 CG7271
grh twi CG1738 qless Dbx IFT52 brwl Ctns REG Dref milt sktl Rep Dad1 CG13465 CG16815 Imp P5CDh1 Rab5 CG30403 inc ECSIT COX7CL sog cathD
Tep4 CG10222 CG11357 Tollo kni Rnf146 Poxm Cdc37 Ran Edem2 lncRNA:CR44339 Mcr btsz CG14968 Ugt36A1 link lncRNA:CR45887 lncRNA:CR45916 CG8773 lncRNA:CR45938 FoxL1 Cpr49Ac Or88a asRNA:CR45264 lncRNA:CR44743
FucTB snoRNA:U3:54Ab CG9377 dpy Drep2 CG12375 CycT Mpcp2 CG15876 PolrMT Atg18a CG11050 lncRNA:CR45668 fax PyK Abd-B Mlf CG4815 Schip1 Miga CG15601 CG13894 Ppat-Dpck sli lncRNA:CR44048
lncRNA:CR45608 DZIP1 blot Mccc2 PVRAP Gbs-76A pico Psc magu asRNA:CR45330 CG9514 pbl Diap1 CG8034 CG3618 E(spl)m4-BFM RhoGAPp190 blw shep lncRNA:CR44933 rib Corp scny zld ago
Btk mir-315 l(3)neo38 lncRNA:CR43151 lncRNA:CR45700 sc mir-13a Taf6 tll HmgZ Dg lncRNA:CR44732 CG14926 mir-13b-1 CG16959 Nek2 hry tun CG6574 CG6689 CG12848 CG9518 mip40 Acat1 CG34224
CG30466 mRpL32 bnb CG32590 CG2750 Atg4b Rhau snoRNA:Psi28S-2566 Ggt-1 CG10026 sna lncRNA:CR43650 Pgk CG7029 lncRNA:CR46254 GlyRS dan Hibch CG31141 PGRP-LD CenG1A mira Pdcd4 MED19 rdgBbeta
mRpL17 Ns1 CG13428 knon lncRNA:iab4 Haspin lncRNA:CR45940 rdog Pif1A CG17681 Ufm1 asRNA:CR31144 CG33228 ph-p fog tRNA:iMet-CAT-1-3 lncRNA:CR44189 lncRNA:CR44731 CG12016 tRNA:Thr-TGT-2-2 CG42851 term CG2201 Dsp1 cad
CG5004 ERR cav slgA CG43702 ATPsynC sstn CG14427 Kmn2 pHCl-2 Act87E Brd8 lncRNA:CR45169 CG14020 Gmppb spri CG14535 bowl Uros1 oys Pof Oseg6 FBgn0265193 sro ac
Gpo1 psq CG3638 lncRNA:CR44676 lncRNA:CR44218 CG43394 Src64B asRNA:CR45396 Cyp4g1 CG17211 CG2924 sisA zen2 Unr Mtpalpha CG42260 CG34452 lncRNA:CR44206 pk ry insc dimm eIF2beta sesB aop
CG15425 SdhAL CG14104 CAH7 Polr3F asRNA:CR45270 lncRNA:CR45400 SH3PX1 mav lncRNA:CR44924 brat FBgn0038341 snoRNA:Psi28S-291 DIP-alpha Vps8 lncRNA:CR45725 chn CG16986 ftz CG12496 org-1 CG5509 snoRNA:Me28S-G980 vex yata
CG15533 lncRNA:CR45679 CG30323 Pino CG44774 Pkn CG7320 bbx Hers flr CG1103 CG12420 dpp CG33783 lab tea CG11679 nAChRalpha4 CR44394 lncRNA:CR46006 CG1440 CG11655 Ppa retn mir-11
pros Hsp22 CG5214 Lint-1 stumps Best2 CG5194 Afg3l2 toc CG7841 Top2 dachs lncRNA:CR43144 lncRNA:CR43399 CG5888 lncRNA:CR45941 lncRNA:CR45759 Bacc lncRNA:CR43301 Ptr mud CG1677 puc lncRNA:CR45610 f
gdl-ORF39 Apc2 RhoGAP18B CG42763 Glut4EF mir-1010 Sh3beta CG2116 Trmt112 Coq7 Rbm13 nullo CG15743 Fife Tudor-SN fs(1)h lncRNA:CR45258 Nepl7 spo lncRNA:CR44310 Ptp4E Zasp52 CG14185 cic CG15382
x16 lncRNA:CR45187 wap pan CG3719 mRpS24 wntD CG13713 lncRNA:CR44931 CG45092 RpL13 lncRNA:CR44667
